increased red blood cell distribution width
Rattus norvegicus, Rat Genome Database, Mammalian Phenotype annotations

higher than normal coefficient of variance (reference range) of the red blood cell volume for an organism

Identifier: MP:0010067
Synonyms: high RDW; high red blood cell distribution width; increased erythrocyte distribution width; increased RBC distribution width; increased RBC size variability; increased red blood cell size variability
Parent terms: is a abnormal red blood cell distribution width

Genes whose perturbation gives this phenotype (1):
- Cd59b (CD59b molecule): PMID:28212662
